# negative regulation of microvillus assembly

Organism: Sus scrofa
Source: Gene Ontology annotations
Aspect: biological process
Evidence codes: IEA electronic annotation

Any process that stops, prevents or reduces the frequency, rate or extent of microvillus assembly.

Genes annotated directly (1):
- RAP1GAP (RAP1 GTPase activating protein): involved in, IEA

Identifier: GO:1903697
Synonyms: down regulation of microvillus assembly; down-regulation of microvillus assembly; downregulation of microvillus assembly
Parent terms: is a regulation of microvillus assembly; is a negative regulation of plasma membrane bounded cell projection assembly
Regulates: negatively regulates microvillus assembly
